Organism: Homo sapiens
Source: Harmonizome dataset Pathway Commons Protein-Protein Interactions
Set type: interacting protein
Association: protein-protein associations from low-throughput or high-throughput protein-protein interaction data
Measurement: association by data aggregation

Genes (52):
NCBP2 NCBP1 POLR2G NRF1 POLR2E POLR2C TP53 GTF2H1 GTF2H4 MMS19 ISG15 POLR2L UVSSA ERCC6 GTF2H5 POLR2B GTF2F1 NUDCD3 POLR2I GTF2H2 TRIM25 CIAO1 POLR2J POLR2F AR
CACYBP CTDP1 STIP1 ATF7IP ERCC3 RAD51 AARSD1 CIAO3 POLR2A POLR2H MNAT1 CCNH GTF2H3 CDK7 ATP2B4 POLR2K GTF2F2 RAD52 A2M HERC5 ERCC5 UBC CIAO2B POLR2D MASP1
CDK1 HSF2

Gene set: ERCC2
excision repair cross-complementation group 2. The nucleotide excision repair pathway is a mechanism to repair damage to DNA. The protein encoded by this gene is involved in transcription-coupled nucleotide excision repair and is an integral member of the basal transcription factor BTF2/TFIIH complex. The gene product has ATP-dependent DNA helicase activity and belongs to the RAD3/XPD subfamily of helicases. Defects in this gene can result in three different disorders, the cancer-prone syndrome xeroderma pigmentosum complementation group D, trichothiodystrophy, and Cockayne syndrome. Alternatively spliced transcript variants encoding different isoforms have been found for this gene. [provided by RefSeq, Aug 2008] (NCBI Entrez Gene Database, 2068)
Link: http://www.ncbi.nlm.nih.gov/gene/2068
